axon regeneration
Danio rerio, ZFIN single-gene phenotypes, by affected structure or process

The regrowth of axons following their loss or damage.

Identifier: GO:0031103
Parent terms: is a neuron projection regeneration; is a response to axon injury; is a axon development
Aspect: biological process

Genes whose perturbation gives this phenotype (3):
- apobec2a (apolipoprotein B mRNA editing enzyme catalytic subunit 2a): (decreased process quality) WT + MO1-apobec2a ZDB-PUB-120125-32
- apobec2b (apolipoprotein B mRNA editing enzyme catalytic subunit 2b): (decreased process quality) WT + MO1-apobec2b ZDB-PUB-120125-32
- ascl1a (achaete-scute family bHLH transcription factor 1a): (decreased process quality) WT + MO1-ascl1a ZDB-PUB-120125-32
